Organism: Homo sapiens
Source: Harmonizome dataset Klijn et al., Nat. Biotechnol., 2015 Cell Line Gene Expression Profiles
Set type: cell line
Association: gene-cell line associations by differential expression of gene across cell lines
Measurement: gene expression by RNA-seq

High expression (670):
CPTP, DFFA, DVL1, MTREX, SLC38A9, ATP13A2, DHX29, CC2D1B, TCOF1, IL27RA, MRPL20, ATAD3B, MAP3K4, EIF6, PUSL1, ATAD3A, MCIDAS, GTF3C6, SDHB, SDSL, AURKAIP1, PALB2, SH3RF1, ZMYM1, SAP30L-AS1,
RITA1, ZNF300, FBXO32, REXO4, RNF207, PLEKHM2, SZRD1, SSU72, NAPSA, ZNF114, FBXL4, GALNT10, INTS11, NOP9, IGDCC4, MAPKAPK3, RNF31, AMD1, PLEKHN1, SPTB, CDK11B, ZNF628, FER1L4, GEMIN5, PWWP2A,
NADK, CCNC, CEP250, RWDD4, MGAT4B, HARS1, DNAJC16, IL6ST, AARSD1, SHPK, SNORA71C, WDR55, CDK11A, MIR1229, PPP4R1, SPINDOC, PYCR3, UBE2J2, LOC148413, SLC60A2, LPCAT1, GALR2, C1orf159, FHIP1A, CCNO,
KLHL18, TSPAN17, COA7, FAM20A, MET, NEIL3, DDX51, SMIM12, DDX41, DCDC2B, IFFO2, ARHGAP27P1, INTS5, RASAL2, METTL3, MAP4K5, B4GALT7, CSNK1A1, GPX3, CAPZA2, FGD6, MAP3K9, MAST2, NOCT, GALNT7,
LOC729603, DIAPH1, ST7-AS1, SRM, SRRM1, MAML1, CCDC17, SNX18, DDI2, LOC100506411, TEP1, WTAP, RPF2, ITCH, PDSS2, CRYBG1, PTPRK, NMRAL1, GDPGP1, NECAP2, NRIP1, MRNIP, ZNF774, NDC1, PERM1,
SNHG17, DHX37, MAFG-AS1, PAWR, TNRC6A, FAF2, ENTR1, CCNYL1, WDR77, NAA15, RUNDC1, CIDEB, ACOT11, FOSL1, NDUFAB1, LRP5L, CEP164, AMIGO2, CDKL1, MRPL12, GPAT3, SDF4, SH3D19, TMCO6, TCP1,
HMGXB3, PNPO, ARHGAP10, TTLL11, RRS1, PHC2, RRP7BP, VEZT, SLC39A4, DNAAF19, PKN1, CNNM4, MPP3, FAF1, UQCRFS1, ST7, SQSTM1, DNAH2, OTUD4, DGKD, TTC4, NOC2L, MUTYH, ATG9B, RAB15,
STRIP2, SPCS3, ASL, PYGL, TRAPPC11, ST7-OT3, ZNF768, B3GNT5, AJM1, IDS, PXN, HDAC3, MROH1, IPO4, TNFRSF18, DUSP14, TRAF4, PKIB, MROH7-TTC4, TRIM47, NAA25, FLVCR2, SLC35E2B, PLLP, VPS37B,
PPTC7, CEP20, SPSB2, SLC27A4, TP53I3, DDX54, HROB, GEM, NUMBL, RPRD1B, MRPL15, OSBPL9, SYNE1, RNF145, TTI1, SNORA71A, SLC20A2, MRTO4, LINC01547, MTNAP1, HIPK2, PLRG1, ZPR1, SMAGP, TSR3,
PLEKHA7, DUSP5, DBF4B, CABYR, DCTN5, DAGLA, LACTB2, SLC25A16, NOP16, CLTB, OSGEP, PAPLN, NAF1, FBXO27, RILP, NECAB3, LOC286190, ACAP3, LOC100507053, PPP1R13B, RSPH3, GSS, B4GALNT3, PLEKHM1, ANKHD1-EIF4EBP3,
PPID, UBFD1, ESYT2, PAK6, SURF6, RNASEH1, STK10, VPS9D1-AS1, VDAC3, PRPF38A, ANKHD1, LINC00910, ST7-AS2, RAD54L, SURF2, GIT1, CCNL2, BOD1, CLIP1, EPHA2, KRT7, ATG5, TGS1, HIP1R, KLHL5,
TBC1D9B, SULT1A2, MRPL52, PNP, PRDM4, MRPL37, PXN-AS1, ING2, BAHD1, RRP1, PELO, LTBP3, LYPLA2, TLCD1, BEND3, OSBPL7, C11ORF48, OTUB2, SRC, LOC389247, MYO6, EXPH5, CCDC47, PSMB5, DOCK10,
SNAPC4, CHMP6, RFT1, ABCB9, BLTP2, TMEM192, TMCO4, GAPDH, ANKRD13D, LSM6, GGA2, QRSL1, ZNF695, POLDIP2, MRPL18, MBIP, UBTD2, SH2D3A, NPC1, ATAD3C, RWDD1, FAM151A, OAT, ROMO1, PRKCZ,
CENATAC, FBXW11, USP25, JCAD, CHD8, C12orf43, CSF1R, MIIP, TRIM54, SNORD55, SLC25A39, TRAF3IP2, MT-TS2, RAB5IF, HMOX2, WDR5, MT-TL2, LRRC8E, PSME2, ZNF777, GLS, NOC4L, ELOA, GALE, GTF3C4,
DHRS1, ARRDC2, SLC8B1, COX11, PDCL3P4, HAP1, TOE1, B4GALT2, DHRS7, RBM19, KRT80, RAB31, CNKSR3, PPP1R16A, SWI5, FBLIM1, PRR7-AS1, KTI12, RAB11FIP1, RUFY1, LZTR1, VDR, GTF3C2, NDRG3, RUBCN,
GOLGA7B, GNPDA1, ARHGAP27, LSM12, POLR3E, ADK, JPT1, EFTUD2, EEIG1, DMKN, RNF34, IRS1, MUS81, ORMDL2, RFNG, S100A5, FAM120AOS, MRPS9, NME2, CDKN2AIP, STX3, SLC35E2A, RACK1, ARHGAP42, CDIN1,
HSF1, NXF1, MBOAT2, MIR3605, EXOSC4, CACNB1, SH3PXD2B, AHCYL1, SNRPF, FBXO42, FBXL14, EEF1G, SMPD2, PRDX1, PLAAT4, SEMA4B, LAMA3, CFAP73, TOMM40, CPNE1, FAAP100, UBE2D4, G3BP1, RRN3P3, REPS1,
PLEC, ZNF496, THAP4, SYT12, EML3, PLPP3, SMURF2, LAMC2, AP5B1, BOP1, SPEN, COMMD5, TXNRD1, LCK, PRMT5, GRK6, SAPCD2, MOB3C, CBY1, ZNHIT2, E4F1, ASPH, HGS, ARHGEF26, TGIF2-RAB5IF,
UPP1, SLC26A11, ERBIN, TRMT11, SBNO2, RFFL, MFN2, TMEM106A, FOXO3, HARS2, TM4SF19, TNIP1, RAD51L3-RFFL, ZFP36L1, BECN1, MAP4K4, LRP10, BCL9L, ZMIZ2, FEM1C, ZNF714, SHARPIN, B3GALT6, TMEM131L, RUNX1,
RBKS, UGDH, STAP2, USP38, PLIN5, ZBTB24, SNHG7, CAPN15, RBM27, TMEM144, CCDC24, SIPA1, LYN, SUSD5, CD79A, SAFB2, TSPYL1, TRPM2, USP15, TMEM35B, NEAT1, ADPRS, ARHGAP17, SNF8, KLHL17,
PTGES, E2F4, EPB41L4B, ACBD4, NGEF, STK11, PARS2, ANKLE1, NTHL1, LPP, GRK5, ST7-OT4, DPH7, AXIN1, RPL8, COG7, ACAD8, CTC1, SLC25A32, TMPRSS9, SDHAP2, BRF2, GLS2, CCDC112, NDUFS8,
DNAAF2, SLC66A1, SLC6A6, C1orf220, SNX8, RHPN1, SULT1A1, ITGA2, ANKRD13C-DT, MUC20, CDK5RAP1, LCMT1, FAT2, NPM1, REEP6, CROCCP2, BRAP, PLAU, PANK3, NDE1, DYNLL2, IGF2R, LARP1, SPAG5-AS1, PITHD1,
ZBTB2, NF2, EIF4G1, ATG16L1, IQANK1, CFAP251, PELI3, MAPKAPK5, HNRNPAB, PSME3, SNORD14D, LSM1, TBXAS1, TIGD6, PRMT5-AS1, HOOK2, USP43, MRPL38, SNHG15, SLC25A10, PLPP1, RCC2, SLC29A2, C10orf55, ARHGEF10L,
NOS1AP, NOS3, TTC1, NPEPPS, ZMYND19, SLX9, DIP2A, ITGB2, RPS12, EIF3I, MAGI3, KLF10, RARG, IGHMBP2, MMP24, CPD, VSIG10, AMZ1, UBL7-DT, PHB1, ATP2C2, EID3, OSGIN1, FHL2, TM4SF19-DYNLT2B,
KIAA0319, FOXM1, PFKFB3, SNORA71B, MAPK9, ATP5PB, ABCF3, AMDHD2, PPM1G, DSTNP2, AGO2, SF1, TRPV1, NHS, LOC100507634, FGGY, AP4S1, TNK1, CDK12, RRP9, TCEA1, RSKR, GET4, ZNF578, ARHGEF4,
LRRC41, RALGDS, C1orf226, HIVEP2, TOP1, BAIAP2, RPS26, FNIP2, BAG4, TRPC4AP, NOM1, KDM2A, ZBTB17, POMK, SNX3, SPRING1, FNTA, SEMA7A, MMD, ANKRD40, HOMEZ, MDP1, TSPAN1, MEIOC, SGSM2,
RHBDD3, LOC100130331, PROB1, BCL2L2-PABPN1, PHETA2, BORCS8, YES1, ZNF354A, CLDN12, BAG3, LINC00482, ZNF341, NOP2, CBARP, PABPN1, CCDC43, HSPA1A, AFAP1-AS1, MAGOH, CHCHD7

Low expression (893):
SMAD2, GTSE1-DT, PPP3R1, MAPK8, NFYC, NFYC-AS1, HP1BP3, PARG, CAMTA1, CHMP5, SMU1, DCTN3, SLC35A5, SYF2, PHF13, TCEANC, LENG1, LOC100130856, CUTA, CSNK2A1, LOC654841, C16orf86, DDX3X, MIR4751, NDUFS5,
FOXJ3, SMIM26, ARV1, C1orf50, TMEM230, PPP1R8, CDC42, STMN1, CMC4, XRN2, ANAPC10, PTPRA, TOPORS, ZFAT-AS1, ENKD1, UBE2R2, KIZ, MACO1, TSSK2, PIGO, MAGI2, MED18, RNF187, MIR4743, GZF1,
ZNF684, SCRN3, EBLN3P, SNRPB2, CRNKL1, GATAD2B, COQ7, TMEM8B, APOM, TZMP1, NUDT2, LOC285819, LINC00294, MTFR1L, TMEM50A, BBIP1, LINC00339, MMGT1, ARL3, C6orf52, GNAZ, LOC646471, USP48, SVBP, TMEM222,
DDOST, PDE8B, SMIM7, DPM3, STEEP1, ATP6V1E1, DNAJC24, VPS16, WASF2, ZFAT, EOLA1, STK4, FAM76A, BRD10, TIMM23, WDTC1, MIR4750, NAPA-AS1, MIR4800, LINC00652, MRPL40, FAM78A, PIK3C3, DMAC1, RUMY1,
SMAP2, MIR3917, MMUT, FMR1, GJA9-MYCBP, VCP, SLC25A14, ZNF24, SLC39A9, ANAPC13, NSUN3, NTPCR, UBOX5, UBOX5-AS1, CFD, YTHDF2, ZCCHC3, KATNAL2, ERCC6, H3P6, KDM4C, CCDC107, SEC23B, IER3IP1, ELP2,
MYCBP, ITGB3BP, LOC286437, SLC25A51, ARHGEF39, ZNF337, POGLUT1, ESS2, TIMM23B, LOC100507670, KIAA1328, PCNA, PIAS2, DCTN6, TGFBR3, ATP5MC2, VPS4B, IL16, NFX1, SERGEF, STX12, EXTL2, ATP6AP2, KIF24, TSNAX,
CFAP126, PCNA-AS1, APIP, TMC3, GTF3C3, SLC41A3, TAF1, ZC3H11A, SHLD1, MACROD2, ANP32CP, ALMS1P1, HNRNPR, MKKS, PHF21A, IL11RA, IQCH-AS1, SLC25A40, FTCDNL1, RNF38, MAP2K5, PGBD3, FPGT-TNNI3K, MPC2, AP5S1,
DHFR2, NAPB, ZBTB5, ARNT, GINS1, IVNS1ABP, ASAH2B, PARN, ERMAP, STAMBP, PUS10, TMEM185A, C9orf40, C18orf32, IQCK, TMEM81, PPIEL, PJVK, AGAP6, INTS3, CTIF, TBC1D20, TRMT10B, SBF2, MTCP1,
ATP6V1B1, SATL1, CCDC175, MTX2, CSTF2T, HSD17B4, CCDC171, NDUFB4, NDUFAF5, THOC2, TRMO, PRUNE1, AKIRIN1, TPGS2, DCTN1, EYA3, AGGF1, ATP6AP1, DNAJC8, MLANA, POLI, TBC1D17, RPP25L, WDPCP, ALG13,
LAGE3P1, CA5B, DGCR11, LOC100129924, MPZ, RRAGC, ZCCHC7, GMEB1, HSPB6, ROBO3, SEPTIN1, WDR41, PSIP1, THAP3, LOC100507316, GTF2IRD2P1, RPA2, ALMS1, PMCH, ATPAF1, LRRN4CL, APMAP, PET117, LOC283038, STK11IP,
DEMA1, GABPB2, KDM4A-AS1, NXT2, CFAP206, GPATCH3, WNT4, FPGT, MGME1, AIDA, DCTN1-AS1, IL17RA, MOSPD2, TRMT6, RTTN, UNC79, DGUOK, ZNF407, CARF, ANKS1B, PABPC4, MARCHF8, SCMH1, MCM8, SLC25A53,
CCDC30, OPN1SW, LOC100653061, SDHC, HMG20A, LOC653739, TCFL5, FAM120C, SLX4IP, TSNAX-DISC1, AIFM1, CAMK2N2, PAFAH2, TAMALIN, ATXN7L1, RBBP9, NDUFB6, RASSF4, TMEM170B, WHR1, POGZ, CSGALNACT2, VCF2, CTSK, C2orf76,
SYNE3, TMX4, CHAMP1, H2AC17, UBE2V1, MBD5, PARK7, GSK3B, MORF4L2-AS1, ZNF407-AS1, PEDS1-UBE2V1, KRABD5, ZNF343, FMR1-AS1, INO80C, KCTD18, EIF4G3, CNIH2, TRMT1L, NXT1, SPATA33, TAF9B, MEX3C, NSD1, PDE6D,
MIR3658, CATIP, DYM, ALDH9A1, EID2, YBX1, HDHD2, DCUN1D2, SETDB1, CBX7, ERICH6, NDUFA1, HMGN2, WDR7, ASTE1, H1-10, ZNF691, MINDY3, MSMP, IGIP, PHF6, TMEM220, LOC730098, CEP63, ARMH4,
FASTKD5, THAP5, NUF2, SAYSD1, PBXIP1, B3GNT9, SLC18A2, KCNN3, GGPS1, LOC100507291, FLJ37035, MSL3, PCID2, TDRD3, LOC100505942, CAPN11, KAT2B, SNORD67, HNRNPF, INAFM1, ZNF687, CENPBD2P, PLEKHA3, MIEN1, NCOA4,
VAPB, PEX39, PAIP2, IFT74, VAMP7, RRAGB, CSNK1G3, SLC9A6, DTWD2, HDAC8, EFCAB7, STARD4-AS1, ZSCAN16-AS1, ACTMAP, PCBP1-AS1, ARPC5, TLN2, CHCHD5, TMEM88, ETAA1, STAG3L4, IFI27L2, C15orf61, CCSAP, HNRNPA3P1,
AHRR, CEP120, DET1, DHDDS, CCNT2-AS1, MCCD1, LINC01560, DNAJC11, ABHD12, KDM1A, RBMX2, CBLB, CAAP1, ADNP, IFT140, KCNE2, SFT2D3, ZNF19, POLR3F, SKA1, GNPAT, GPR155, NKAP, GIN1, C2,
MTIF3, FBXL17, ARB2A, PPCS, C1D, UCK2, ACOT7, ELMO2, LNPK, ZNF436, SLC35B3, PPIE, PCED1A, TAFAZZIN, CGGBP1, RWDD2A, CCZ1B, LOC642361, KAT14, HNRNPH2, RNF103-CHMP3, NRSN2-AS1, TMX3, WDR91, NIF3L1,
ZNF236, LOC649330, SNRNP27, RAB11B-AS1, IDH3B, TMOD1, MMADHC, B9D2, SCARNA17, FKBP1A, BLOC1S6, TP53TG5, WBP1, ACSBG1, MELK, ZBTB14, SPC25, ASPRV1, HERC3, ZNF248, RRAGA, ZNF33B, CDS2, RAVER2, RNF113A,
TRAPPC8, SLC25A12, CCDC15, ABCE1, YTHDC2, NOX1, ZMYND12, LINC01140, CA14, BBS9, CDC16, CHMP3, PHTF2, CDIPTOSP, PLAA, ATRN, H2AC20, MARCHF6, BMP8A, COL9A3, MRPS14, IFT70B, SIRPA, LTBP1, NEO1,
GFOD2, ZNF32, LOC100506990, USF3, PEX12, MAGT1, GEMIN8, YWHAEP1, ARF1, TSNAXIP1, ZNF487, HINT2, SKP1P2, ZBTB22, NANP, TIMM21, ALKBH2, SLC25A1, PMS2P4, C18ORF21, CRLS1, TRAF3IP3, EBF4, SLC3A1, LANCL1,
RUMY4, HNRNPCL1, RBM4B, TMLHE, CRELD1, TECR, ZNF546, LAMB2P1, TAF12, LOC100507346, LILRB3, DMXL1, ACMSD, DGLUCY, IDI1, GNAS, SMAD5, RANBP10, SLC11A1, PAX6, CREB3, DXO, SNX14, LOC100128164, HSPA12A,
FMO4, GNRH2, NRM, DICER1-AS1, TTC33, TFDP1, FZD1, P3H1, TMEM209, MBD2, SSR2, GID8, RAB1A, GRHPR, PPP2R5D, ZNF396, CIAO2A, LOC100505932, FUNDC2, PPIH, RBFOX3, SPAG8, GCSHP3, ERP44, RAB4B,
STARD5, LMBRD1, RPS17, ZC3H6, RABL3, GNPDA2, SNAPIN, HCFC1R1, MIA-RAB4B, ZNG1B, NRL, FABP3, ABHD17B, CLTA, PPP5D1P, NOMO3, CCDC127, TMEM91, VMA21, CDKN2D, EDEM3, ATP5F1EP2, NUP133, LAMP1, MOSPD1,
SNAPC3, NSFL1C, H3-3A, PARP11, C10orf88, RPL36A-HNRNPH2, NAB1, GALT, TADA1, FAM8A1, ATG10, LRTM3, CDHR5, LOC100507547, ZNF322, CNOT6L, ATP8B5P, FAM168B, PRRC1, NAIP, USF2, KBTBD4, EXOC4, TP53TG1, INAFM2,
TSGA13, CASS4, C17orf100, NPIPB4, CETN3, LOC643072, C1orf56, AGPAT1, GALNT1, PPP3CB, FAM219A, ZNF18, ITPR2, TLN1, EXOC2, EXOC3-AS1, PGAP1, HDHD5, APH1B, APOOL, LOC100653247, CYLD, CACHD1, PIGN, PGRMC2,
FBXO15, COPA, FAM20B, GLB1L, TXNL1, ZFPM1, DAXX, LOC100093631, PDS5B, CSNK2A3, SWT1, C1orf74, BNIP2, CYB5D2, UBR7, ZNF184, MIR3911, HIRA, GDI1, LMO4, KLHL13, UBE2MP1, ACVR2B-AS1, TTC31, PSME3IP1,
TTLL1, TCP11L1, BACE1-AS, PLCD1, SNX5, H2BC6, TMEM183BP, PCIF1, POLA1, PDCD6, MIR4657, MYH3, RHBDL3, ETV3, LOC100270804, CEP85, PAPOLG, LOC401320, PHF10, CUL4A, AP3B1, ANKRA2, CFAP20, C18orf54, CEP89,
PIGH, TBR1, LSM14B, ADCY10, SOS1-IT1, PKD1L3, TSSK3, SPCS2P4, PLPP6, CCNI, EID2B, ABCB7, APTX, LOC100652758, OTUD1, MLLT11, WDR38, TMEM232, SMA4, LOC100506248, INIP, PITPNA-AS1, CDC25B, CFAP58, PARPBP,
UBE2Q2, B3GAT2, TRAPPC2, KDM4A, PDZD4, NPIPA1, TMEM254, RAB8B, RNF39, VPS26C, TMEM60, LOC100294033, MIR4667, TATDN3, DCAF6, MIR4647, OTULIN, AIP, TSG101, CCDC162P, USP21, POC5, FCRLB, RHCE, MFF,
CIRSR, ENSA, HAT1, DENND4C, UNC13B, CFAP210, C6orf62, ZNF565, CMC2, TOMM5, H2BC21, LOC100507071, KLF13, PRICKLE2, C1GALT1C1, BTBD9, PNPLA8, SCAMP1-AS1, ZMAT3, METTL25, RXRB, LOC100505991, ZBTB34, SNX1, TMEM143,
ZBTB12, EFCAB11, CFAP61, NME9, TMCO1, PTCH1, ZNF397, ZMYND10, DNAJC9-AS1, CEND1, GMPPA, MLH1, GBA2, EIF4E3, PJA2, RAMAC, SGF29, HS2ST1, GJA9, SELENOT, NUDC, TMED10, DKFZP586I1420, DDRGK1, ELP4,
PIGV, GEMIN8P4, IDI2-AS1, HBP1, UBAP2, ZNF25, PARP16, NANOS1, PCNP, RNFT1, TMEM151B, SLC39A6, FAM185A, HARBI1, ZNF41, DTL, BOLA2B, ADIPOR1, DCAF10, LARP7, LOC100294145, IMMT, PIPSL, RNF20, PREX1,
BORCS6, DNAJB5, RELCH, ZBTB3, PSTK, SLC23A2, SYNGAP1, LRRC28, HAX1, BTD, SMC1A, SLC35G1, ENO1-AS1, RTF2, ORC4, RBM44, BTG2, SPIN2A, RPL23AP82, IRAK1BP1, BOLA2, RBBP7, OGDH, CCDC146, PIGC,
IQGAP2, ETV2, OSGEPL1, CREB3L4, HADH, ZRANB3, FOXP3, DNAJC27, LOC644762, CPEB3, F8, GPBP1, METTL14, ANP32E, PCBP1, BMP6, POLR3D, PAPSS1, LMAN1, ATF5, C22orf39, SMARCA2, FMC1, EOLA2, GABPB1,
TM2D1, ABHD10, U2AF1L4, PIK3R1, DDX59, SERINC4, TTC21B, NAPA, DUSP22, XPC, PPOX, DHPS, IFNGR2, B3GLCT, AP3S1, MAVS, TMED7, TRIT1

Gene set: NCI-H1648
disease: adenocarcinoma (lung primary) (Cell Line Ontology, CLO_0008006)
